GOCC_EXOCYTIC_VESICLE
Homo sapiens, MSigDB 2026.2.Hs, GO cellular component

exocytic vesicle

Exact source: GO:0070382

Members (273):
ABCC8, ADRM1, AMPH, ANP32E, ANXA13, AP1B1, AP2B1, AP2M1, AP3M2, AP3S2, APBA1, APP, ARPC2, ATM, ATP2B1, ATP6AP1, ATP6AP2, ATP6V0A1, ATP6V0A4, ATP6V0C, ATP6V0E2, ATP6V1B1, ATP6V1B2, ATP6V1C1, ATP6V1D,
ATP6V1E1, ATP6V1F, ATP6V1G1, ATP6V1G2, ATP6V1G3, ATP6V1H, BACE1, BCL2L1, BDNF, BIN1, BLOC1S6, BORCS5, BRSK1, BSN, BTBD8, CACFD1, CADM1, CALM3, CBARP, CDK16, CLCN3, CLN3, CLTA, CLTB, COPS4,
COPS5, CPLX3, CTTNBP2, DGKI, DISC1, DLG2, DLG4, DMD, DMXL2, DNAJC5, DNM1L, DOC2A, DPYSL3, DRD2, DTNBP1, DYSF, FER1L5, FURIN, GABBR1, GABRA2, GIPC1, GPR151, GRIN1, GRIN2A, HAP1,
HCRT, ICA1, IGF1, IQSEC1, KCNK9, KIF1B, KIRREL3, LAMP1, LAMP5, LGI3, LRRK2, MCTP1, MCTP2, MFF, MME, MT3, MTMR2, MYH10, MYH9, MYOF, NAPA, NCSTN, NDEL1, NGF, NKD2,
NTF3, NTF4, OPRD1, OPRK1, OTOF, PARK7, PENK, PHAF1, PHF24, PICALM, PICK1, PPFIA2, PPT1, PRKN, PRRT1, PRRT2, PSEN1, PSEN2, PSMA1, PSMA2, PSMA3, PSMA4, PSMA5, PSMA6, PSMA7,
PSMB1, PSMB2, PSMB3, PSMB4, PSMB5, PSMB6, PSMB7, PSMC1, PSMC2, PSMC3, PSMC4, PSMC5, PSMC6, PSMD1, PSMD11, PSMD12, PSMD13, PSMD14, PSMD2, PSMD3, PSMD4, PSMD6, PSMD7, PSMD8, PTPRN2,
PTPRS, RAB10, RAB11A, RAB11B, RAB26, RAB27A, RAB27B, RAB3A, RAB3B, RAB3C, RAB3D, RAB5A, RAB5B, RAB5C, RAB6A, RABAC1, RAC1, RNF112, ROGDI, RPH3A, SCAMP1, SCAMP5, SEM1, SEMA4C, SEPTIN1,
SEPTIN4, SEPTIN5, SEPTIN6, SEPTIN8, SLC17A5, SLC17A6, SLC17A7, SLC17A8, SLC18A1, SLC18A2, SLC18A3, SLC18B1, SLC2A8, SLC30A3, SLC32A1, SLC35D3, SLC35F1, SLC35G2, SLC40A1, SLC4A8, SLC5A7, SLC6A17, SLC6A2, SLC6A9, SLC9B2,
SNAP25, SNAP91, SNAPIN, SNCA, SNCAIP, STON1, STON2, STX10, STX12, STX16, STX1A, STX1B, STX6, STX7, STXBP5, SV2A, SV2B, SV2C, SVOP, SYN1, SYN2, SYN3, SYNDIG1, SYNGR1, SYNGR2,
SYNGR3, SYNGR4, SYNPR, SYP, SYPL1, SYPL2, SYT1, SYT10, SYT11, SYT12, SYT13, SYT15, SYT17, SYT2, SYT3, SYT4, SYT5, SYT6, SYT7, SYT8, SYT9, SYTL1, SYTL2, SYTL3, SYTL4,
SYTL5, TAFA4, TH, TMED9, TMEM163, TMEM230, TOR1A, TPRG1L, TRAPPC4, TRIM9, TSNARE1, UBE3A, UNC13A, UNC13B, UNC13C, UNC13D, VAMP1, VAMP2, VPS45, VTI1A, VTI1B, WFS1, ZNRF1
